Organism: Homo sapiens
Source: Human Phenotype Ontology gene annotations

Genes with this phenotype in their diseases (3):
- DOCK8 (dedicator of cytokinesis 8): combined immunodeficiency due to DOCK8 deficiency (OMIM:243700, 4/11)
- STK4 (serine/threonine kinase 4): combined immunodeficiency due to STK4 deficiency (OMIM:614868, 1/4)
- CARD11 (caspase recruitment domain family member 11): immunodeficiency 11b with atopic dermatitis (OMIM:617638, 1/8)

Phenotype: Disseminated molluscum contagiosum
Increased susceptibility to Molluscum contagiosum infections as manifested by a severe, invasive, or disseminated infection with Molluscum contagiosum over the body.
Identifier: HP:0032185
Synonyms: Disseminated molluscum
Parent terms: is a Unusual molluscum contagiosum; is a Opportunistic viral infection
